Organism: Rattus norvegicus
Source: Gene Ontology annotations
Aspect: biological process
Evidence codes: IBA biological aspect of ancestor; IEA electronic annotation; ISO sequence orthology

Genes annotated directly (5):
- Pot1 (protection of telomeres 1): involved in, IBA; ISO
- Atm (ATM serine/threonine kinase): involved in, IEA; ISO
- Tnks (tankyrase): involved in, ISO
- Pot1b (protection of telomeres 1B): involved in, IBA
- Terf2 (telomeric repeat binding factor 2): involved in, IBA; IEA; ISO

Further genes annotated to more specific terms (37):
- Acd (ACD, shelterin complex subunit and telomerase recruitment factor)
- Atr (ATR checkpoint kinase)
- Cct2 (chaperonin containing TCP1 subunit 2)
- Cct3 (chaperonin containing TCP1 subunit 3)
- Cct4 (chaperonin containing TCP1 subunit 4)
- Cct5 (chaperonin containing TCP1 subunit 5)
- Cct6a (chaperonin containing TCP1 subunit 6A)
- Cct7 (chaperonin containing TCP1 subunit 7)
- Cct8 (chaperonin containing TCP1 subunit 8)
- Ctc1 (CST telomere replication complex component 1)
- Ctnnb1 (catenin beta 1)
- Dcp2 (decapping mRNA 2)
- Dkc1 (dyskerin pseudouridine synthase 1)
- Exosc10 (exosome component 10)
- Fbxo4 (F-box protein 4)
- Gch1 (GTP cyclohydrolase 1)
- Gnl3l (G protein nucleolar 3 like)
- Hnrnpa1 (heterogeneous nuclear ribonucleoprotein A1)
- Hnrnpc (heterogeneous nuclear ribonucleoprotein C)
- Hnrnpd (heterogeneous nuclear ribonucleoprotein D)
- Hnrnpu (heterogeneous nuclear ribonucleoprotein U)
- Naf1 (nuclear assembly factor 1 ribonucleoprotein)
- Nat10 (N-acetyltransferase 10)
- Parn (poly(A)-specific ribonuclease)
- Pif1 (PIF1 5'-to-3' DNA helicase)
- Pinx1 (PIN2/TERF1 interacting, telomerase inhibitor 1)
- Pml (PML nuclear body scaffold)
- Ptges3 (prostaglandin E synthase 3)
- Stn1 (STN1 subunit of CST complex)
- Tcp1 (t-complex 1)
- Ten1 (TEN1 subunit of CST complex)
- Tent4b (terminal nucleotidyltransferase 4B)
- Terc (telomerase RNA component)
- Terf1 (telomeric repeat binding factor 1)
- Tinf2 (TERF1 interacting nuclear factor 2)
- Tp53 (tumor protein p53)
- Wrap53 (WD repeat containing, antisense to TP53)

GO term: regulation of telomere maintenance via telomerase
Any process that modulates the frequency, rate or extent of the addition of telomeric repeats by telomerase.
Identifier: GO:0032210
Parent terms: is a regulation of telomere maintenance via telomere lengthening; is a regulation of DNA biosynthetic process
Regulates: regulates telomere maintenance via telomerase
Child terms with annotated genes: negative regulation of telomere maintenance via telomerase (20); positive regulation of telomere maintenance via telomerase (23)
